# Charcot-Marie-Tooth disease axonal type 2X

Organism: Xenopus laevis
Source: Alliance of Genome Resources disease annotations
Evidence codes: IEA electronic annotation

A Charcot-Marie-Tooth disease type 2 that has material basis in homozygous or compound heterozygous mutation in the SPG11 gene on chromosome 15q21.

Associated genes (1):
- spg11.L (SPG11, spatacsin vesicle trafficking associated L homeolog): implicated via orthology, IEA based on SPG11 (Hsa)

Identifier: DOID:0110176
Synonyms: Charcot-Marie-Tooth disease, autosomal recessive, type 2X; Charcot-Marie-Tooth disease, axonal, autosomal recessive, type 2X; CHARCOT-MARIE-TOOTH NEUROPATHY, TYPE 2X; CMT2X
Parent terms: is a Charcot-Marie-Tooth disease type 2; is a autosomal recessive disease
